Acinar Cell Carcinoma
Homo sapiens, Enrichr library DisGeNET

Set type: genes associated with a disease
Resource: https://www.disgenet.org

Genes (34):
ANO1 APC APELA BRCA2 CASK CD36 CENPF CTNNB1 EGFR ERBB2 ERG ETV6 FAT1 GRP KRAS LYZ MARVELD2 MIB1 MKI67 MTOR NTRK3 PGR PIK3CA PRLR PTEN
RASSF1 S100A1 S100B SERPINA1 SPINK1 STK11 TMPRSS2 TP53 VHL
